Organism: Homo sapiens
Source: Harmonizome dataset GeneSigDB Published Gene Signatures
Set type: PubMedID
Association: gene-PubMedID associations by PubMedID of publication reporting gene signature
Measurement: association by data aggregation

Genes (19):
APOD ATP1A3 CALM1 CLU FSCN1 GAPDH H3-3B MGP PRDX1 PTMA RPL10A RPL39 RPS21 RPS23 SOX4 SPARC TMSB10 TUBA1A VIM

Set: 12505168-Table1
Study: PMID:12505168
Link: http://genesigdb.org/genesigdb/signaturedetail.jsp?signatureId=12505168-Table1
